# GO0016337 cell cell adhesion

Organism: Mus musculus
Source: miEAA, miRWalk GO mature

microRNAs (39):
mmu-let-7b-5p mmu-miR-124-3p mmu-miR-133a-3p mmu-miR-136-5p mmu-miR-149-5p mmu-miR-15a-5p mmu-miR-16-5p mmu-miR-17-5p mmu-miR-181a-1-3p mmu-miR-181a-5p mmu-miR-190a-5p mmu-miR-195a-5p mmu-miR-19b-3p mmu-miR-1a-3p mmu-miR-200a-3p mmu-miR-206-3p mmu-miR-210-3p mmu-miR-223-3p mmu-miR-24-3p mmu-miR-26a-5p mmu-miR-297a-5p mmu-miR-301b-3p mmu-miR-30a-5p mmu-miR-30e-5p mmu-miR-324-3p
mmu-miR-340-5p mmu-miR-34a-5p mmu-miR-34b-5p mmu-miR-34c-5p mmu-miR-362-5p mmu-miR-425-5p mmu-miR-449a-5p mmu-miR-451a mmu-miR-497a-5p mmu-miR-503-5p mmu-miR-541-5p mmu-miR-758-3p mmu-miR-7b-5p mmu-miR-9-5p
